Organism: Homo sapiens
Source: Harmonizome dataset GeneRIF Biological Term Annotations
Set type: biological term
Association: gene-biological term associations from literature-supported statements describing functions of genes
Measurement: association by literature curation

Genes (202):
ACTR2, ACTR3, ADA, ADRB2, AIRE, APOBEC3G, AR, ARAF, ATF3, C1QBP, C3AR1, C4B, CCL11, CCL17, CCL2, CCL20, CCL22, CCL24, CCL26, CCL3, CCL4, CCL5, CCR1, CCR5, CCR6,
CCR7, CCR9, CD1C, CD1D, CD209, CD27, CD274, CD300A, CD300C, CD38, CD46, CD47, CD70, CD81, CD8A, CLEC7A, CRYAB, CSF2, CTAG1B, CTCF, CTLA4, CXCL10, CXCL11, CXCL13, CXCL8,
CXCL9, CXCR3, CXCR6, DPP4, DSG3, DUOX1, DUOX2, EBI3, EGR1, ELN, EOMES, ERBB2, ESR1, FCGR2B, FN1, FOXP3, FUCA1, FUCA2, FURIN, GATA3, GBP1, GIMAP1, GIMAP4, GZMA, HAVCR2,
HDAC1, HLA-B, HLA-G, HMGB1, HSPA14, HSPA1A, HSPD1, ICOS, IFNA1, IFNB1, IFNG, IFNG-AS1, IFNL3, IKBKB, IL10, IL12A, IL12B, IL12RB1, IL12RB2, IL13, IL15, IL16, IL17A, IL18, IL1A,
IL1B, IL2, IL21, IL22, IL23A, IL23R, IL27, IL27RA, IL2RA, IL31, IL32, IL33, IL36R, IL37, IL4, IL4I1, IL5, IL6, IL9, IRF1, KCNA3, KLRB1, LAG3, LGALS1, LGALS9,
LTA, MAP3K7, MAP3K8, MAPK1, MAPK3, MIF, MIR146A, MIR199A1, MIR199A2, MIR21, MIR27A, MMP2, MMP9, MUC1, MYO1A, NACA2, NELFA, NELFB, NELFCD, NELFE, NLRP3, NOTCH1, PAEP, PAK1, PDCD1,
PIM1, PIM2, PIM3, PLA2G10, PPARG, RAI1, REL, RNASE3, RUNX3, S1PR1, SDC4, SEMA4A, SLAMF6, SLC30A8, SMAD7, SOCS1, SOCS3, SOCS5, SPP1, STAT1, STAT3, STAT4, STAT5A, STAT6, TBX21,
TGFB1, THBD, TLR1, TLR2, TLR3, TLR4, TLR6, TLR7, TLR9, TNF, TNFSF10, TNFSF11, TNFSF13, TNFSF13B, TNFSF15, TP53, TPO, TSLP, TXK, TXN, UNC119, USF1, VDR, VIPR1, VIPR2,
WAS, ZFPM1

Set: th1
